# Hypersomnolence, Idiopathic

Organism: Homo sapiens
Source: DisGeNET, all sources
Class: Disease or Syndrome

Score below 0.1, mostly text-mined (7):
- HCRT (hypocretin neuropeptide precursor)
- HLA-DQB1 (major histocompatibility complex, class II, DQ beta 1)
- CDH18 (cadherin 18)
- PSG5 (pregnancy specific beta-1-glycoprotein 5)
- CLOCK (clock circadian regulator)
- REM1 (RRAD and GEM like GTPase 1)
- CDH24 (cadherin 24)

UMLS: C0751757
